Organism: Xenopus tropicalis
Source: Alliance of Genome Resources disease annotations
Evidence codes: IEA electronic annotation

Associated genes (1):
- coq6 (coenzyme Q6 monooxygenase): implicated via orthology, IEA based on COQ6 (Hsa), COQ6 (Sce), Coq6 (Dme)

Disease: primary coenzyme Q10 deficiency 6
A primary coenzyme Q10 deficiency that has material basis in an autosomal recessive mutation of the COQ6 gene on chromosome 14q24.3.
Identifier: DOID:0070243
Synonyms: COQ10D6; COQ6-RELATED CONDITION; familial steroid-resistant nephrotic syndrome with sensorineural deafness
Parent terms: is a coenzyme Q10 deficiency disease
